Tet2
Mus musculus, miEAA, miRTarBase mature

microRNAs (21):
mmu-miR-466m-5p, mmu-miR-875-3p, mmu-miR-19a-3p, mmu-miR-369-3p, mmu-miR-466l-5p, mmu-miR-19b-3p, mmu-miR-1931, mmu-miR-344e-3p, mmu-miR-466f-3p, mmu-miR-466i-5p, mmu-miR-466d-5p, mmu-miR-374b-5p, mmu-miR-466j, mmu-miR-466n-5p, mmu-miR-410-3p, mmu-miR-344d-3p, mmu-miR-467f, mmu-miR-466h-5p, mmu-miR-679-3p, mmu-miR-466k, mmu-miR-669m-5p
